# negative regulation of proteolysis (GO:0045861)

Organism: Mus musculus
Source: miEAA, GO Annotations indirect mature

microRNAs (75):
- mmu-let-7b-5p
- mmu-miR-342-5p
- mmu-miR-335-3p
- mmu-miR-206-3p
- mmu-miR-291b-3p
- mmu-miR-410-3p
- mmu-miR-362-3p
- mmu-miR-181b-5p
- mmu-miR-466i-3p
- mmu-miR-155-5p
- mmu-miR-324-3p
- mmu-miR-7013-3p
- mmu-miR-381-3p
- mmu-miR-138-5p
- mmu-miR-297a-5p
- mmu-miR-344d-3p
- mmu-miR-684
- mmu-miR-466f-3p
- mmu-miR-467f
- mmu-miR-3572-3p
- mmu-miR-7234-5p
- mmu-miR-217-5p
- mmu-miR-19b-3p
- mmu-miR-709
- mmu-miR-466o-3p
- mmu-miR-669c-3p
- mmu-miR-17-5p
- mmu-miR-124-3p
- mmu-miR-873a-5p
- mmu-miR-21a-5p
- mmu-miR-9-5p
- mmu-miR-3105-5p
- mmu-miR-539-3p
- mmu-miR-30e-5p
- mmu-miR-15a-5p
- mmu-miR-425-5p
- mmu-miR-362-5p
- mmu-miR-150-5p
- mmu-miR-30c-5p
- mmu-miR-29b-1-5p
- mmu-miR-96-3p
- mmu-miR-20b-5p
- mmu-miR-208a-5p
- mmu-miR-3095-5p
- mmu-miR-130a-3p
- mmu-miR-344e-3p
- mmu-miR-466m-3p
- mmu-miR-301b-3p
- mmu-miR-466q
- mmu-miR-301a-3p
- mmu-miR-5101
- mmu-miR-669f-3p
- mmu-miR-103-3p
- mmu-miR-20a-5p
- mmu-miR-19a-3p
- mmu-miR-199a-3p
- mmu-miR-130b-3p
- mmu-miR-221-3p
- mmu-miR-30a-5p
- mmu-miR-329-5p
- mmu-miR-101a-3p
- mmu-miR-329-3p
- mmu-miR-182-5p
- mmu-miR-106a-5p
- mmu-miR-106b-5p
- mmu-miR-214-3p
- mmu-miR-758-3p
- mmu-miR-149-5p
- mmu-miR-7b-5p
- mmu-miR-340-5p
- mmu-miR-721
- mmu-miR-466l-3p
- mmu-miR-93-5p
- mmu-miR-7214-5p
- mmu-miR-181a-5p
